Organism: Homo sapiens
Source: miEAA, GO Annotations indirect mature

microRNAs (2):
hsa-miR-18a-5p, hsa-miR-17-5p

microRNA set: DNA-templated transcription elongation (GO:0006354)
